# ST8SIA1

Organism: Homo sapiens
Source: miEAA, NPInter mature

microRNAs (2):
hsa-miR-23a-3p, hsa-miR-23b-3p
